# ribonucleoprotein complex

Organism: Bos taurus
Source: Gene Ontology annotations
Aspect: cellular component
Further genes annotated only to more specific terms: 859
Evidence codes: IBA biological aspect of ancestor; IDA direct assay; IEA electronic annotation; ISS sequence or structural similarity

A macromolecular complex that contains both RNA and protein molecules.

Genes annotated directly (8):
- DHX9 (DExH-box helicase 9): part of, IEA; ISS; IBA
- MRPL10 (mitochondrial ribosomal protein L10): part of, IDA PMID:11551941
- PABPC1 (poly(A) binding protein cytoplasmic 1): part of, ISS; IBA; IEA
- PABPN1 (poly(A) binding protein nuclear 1): part of, ISS; IEA
- RBMS1 (RNA binding motif single stranded interacting protein 1): part of, IEA; IBA
- RBMS2 (RNA binding motif single stranded interacting protein 2): part of, IEA; IBA
- RBMS3 (RNA binding motif single stranded interacting protein 3): part of, IEA; IBA
- TEFM (transcription elongation factor, mitochondrial): part of, ISS; IEA

Genes annotated directly: part of, IEA (67):
- ELAVL1 (ELAV like RNA binding protein 1)
- TEP1 (telomerase associated protein 1)
- SUZ12 (SUZ12 polycomb repressive complex 2 subunit)
- SUV39H1 (SUV39H1 histone lysine methyltransferase)
- BOP1 (BOP1 ribosomal biogenesis factor)
- A0A3Q1MD54
- TDRD7 (tudor domain containing 7)
- NUCLEOLIN (nucleolin multifunctional protein)
- CPSF6 (cleavage and polyadenylation specific factor 6)
- LARP7 (La ribonucleoprotein 7, transcriptional regulator)
- KDM5B (lysine demethylase 5B)
- EEFSEC (eukaryotic elongation factor, selenocysteine-tRNA specific)
- CASC3 (CASC3 exon junction complex subunit)
- TOP2A (DNA topoisomerase II alpha)
- ELAVL4 (ELAV like RNA binding protein 4)
- NUP62 (nucleoporin 62)
- ZC3H18 (zinc finger CCCH-type containing 18)
- RPP14 (ribonuclease P/MRP subunit p14)
- HNRNPR (heterogeneous nuclear ribonucleoprotein R)
- PHAX (phosphorylated adaptor for RNA export)
- AGO2 (argonaute RISC catalytic component 2)
- ILF2 (interleukin enhancer binding factor 2)
- ELAVL3 (ELAV like RNA binding protein 3)
- RPL22 (ribosomal protein L22)
- HNRNPA3 (heterogeneous nuclear ribonucleoprotein A3)
- RNF2 (ring finger protein 2)
- XPO1 (exportin 1)
- F1MM67
- SSB (small RNA binding exonuclease protection factor La)
- SRRT (serrate, RNA effector molecule)
- JRK (Jrk helix-turn-helix protein)
- RPP21 (ribonuclease P/MRP subunit p21)
- SNRNP35 (small nuclear ribonucleoprotein U11/U12 subunit 35)
- XRCC5 (X-ray repair cross complementing 5)
- RPL13A (ribosomal protein L13a)
- A0ABI0NW65
- LRPPRC (leucine rich pentatricopeptide repeat containing)
- GTF3C1 (general transcription factor IIIC subunit 1)
- RPL7A (ribosomal protein L7a)
- SYNCRIP (synaptotagmin binding cytoplasmic RNA interacting protein)
- EPRS1 (glutamyl-prolyl-tRNA synthetase 1)
- AKAP8L (A-kinase anchoring protein 8 like)
- LOC781499 (heterogeneous nuclear ribonucleoprotein A3-like)
- RUVBL2 (RuvB like AAA ATPase 2)
- NUP98 (nucleoporin 98 and 96 precursor)
- HNRNPD (heterogeneous nuclear ribonucleoprotein D)
- MVP (major vault protein)
- SNU13 (small nuclear ribonucleoprotein 13)
- LRRK2 (leucine rich repeat kinase 2)
- RPL27 (ribosomal protein L27)
- ACTB (actin beta)
- IQGAP1 (IQ motif containing GTPase activating protein 1)
- ILF3 (interleukin enhancer binding factor 3)
- NCBP1 (nuclear cap binding protein subunit 1)
- YY1 (YY1 transcription factor)
- A0ABI0P2G1
- GAPDH (glyceraldehyde-3-phosphate dehydrogenase)
- TUNAR (transmembrane neural differentiation associated intracellular calcium regulator)
- MEPCE (methylphosphate capping enzyme)
- BRCA1 (BRCA1 DNA repair associated)
- HNRNPAB (heterogeneous nuclear ribonucleoprotein A/B)
- GSK3B (glycogen synthase kinase 3 beta)
- ELAVL2 (ELAV like RNA binding protein 2)
- E1BIM7
- HNRNPU (heterogeneous nuclear ribonucleoprotein U)
- RUVBL1 (RuvB like AAA ATPase 1)
- HDAC1 (histone deacetylase 1)

Genes annotated directly: part of, IBA (17):
- A0A3Q1MGV5
- CELF3 (CUGBP Elav-like family member 3)
- E1BCL3
- ESRP1 (epithelial splicing regulatory protein 1)
- HNRNPF (heterogeneous nuclear ribonucleoprotein F)
- HNRNPH2 (heterogeneous nuclear ribonucleoprotein H2)
- HNRNPM (heterogeneous nuclear ribonucleoprotein M)
- LOC540405 (heterogeneous nuclear ribonucleoprotein F-like)
- LOC788414 (epithelial splicing regulatory protein 1)
- NPM1 (nucleophosmin 1)
- PABPC1L (poly(A) binding protein cytoplasmic 1 like)
- PABPC4L (poly(A) binding protein cytoplasmic 4 like)
- PABPC5 (poly(A) binding protein cytoplasmic 5)
- PIH1D1 (PIH1 domain containing 1)
- PIH1D2 (PIH1 domain containing 2)
- RBM12 (RNA binding motif protein 12)
- SECISBP2L (SECIS binding protein 2 like)

Genes annotated directly: part of, IBA; IEA (4):
DDX5, RO60, EEF2, DAZAP1

Genes annotated directly: part of, IEA; ISS (5):
NSRP1, RPS8, ZFP36, RPLP0, HNRNPA1

Genes annotated directly: part of, ISS (9):
- ACTN4 (actinin alpha 4)
- HNRNPA2B1 (heterogeneous nuclear ribonucleoprotein A2/B1)
- HNRNPK (heterogeneous nuclear ribonucleoprotein K)
- HSF1 (heat shock transcription factor 1)
- HSPA8 (heat shock protein family A (Hsp70) member 8)
- RPS3 (ribosomal protein S3)
- RPS3A (ribosomal protein S3A)
- RPS9 (ribosomal protein S9)
- YBX1 (Y-box binding protein 1)

Identifier: GO:1990904
Synonyms: protein-RNA complex; RNA-protein complex; RNP
Parent terms: is a protein-containing complex
Child terms with annotated genes: spliceosomal complex (160); telomerase holoenzyme complex (12); sno(s)RNA-containing ribonucleoprotein complex (22); small nuclear ribonucleoprotein complex (86); ribonuclease P complex (18); preribosome (91); RNAi effector complex (287); multi-eIF complex (1); ribosomal subunit (253); signal recognition particle (39); pre-snoRNP complex (6); translation initiation complex (1); cytosolic translation preinitiation complex (16); histone pre-mRNA 3'end processing complex (4); TERT-RMRP complex (1)
